Phenotype: Abnormal Achilles tendon morphology
Species: Homo sapiens
Database: Human Phenotype Ontology gene annotations
Description: An abnormality of the Achilles tendon.
Identifier: HP:0005109
Synonyms: Abnormality of the Achilles tendon; Abnormality of the calcaneal tendon
Parent terms: is a Abnormal foot morphology; is a Abnormal tendon morphology
Child terms with annotated genes: Achilles tendon contracture (56); Thickened Achilles tendon (3); Achilles tendon calcification (2)

Genes with this phenotype in their diseases (9):
- LMNA (lamin A/C): Atypical Werner syndrome (ORPHA:79474, very frequent)
- BICD2 (BICD cargo adaptor 2): BICD2-related autosomal dominant childhood-onset proximal spinal muscular atrophy (ORPHA:363454, occasional)
- POU3F4 (POU class 3 homeobox 4): Xq21 microdeletion syndrome (ORPHA:1435, frequent)
- PRKCG (protein kinase C gamma): Spinocerebellar ataxia type 14 (ORPHA:98763, frequent)
- FKRP (fukutin related protein): FKRP-related limb-girdle muscular dystrophy R9 (ORPHA:34515, frequent)
- TFG (trafficking from ER to golgi regulator): Autosomal recessive spastic paraplegia type 57 (ORPHA:431329, very frequent)
- GAN (gigaxonin): Giant axonal neuropathy (ORPHA:643, very frequent)
- ARL6IP1 (ARL6 interacting reticulophagy regulator 1): Autosomal recessive spastic paraplegia type 61 (ORPHA:401780, frequent)
- CYP27A1 (cytochrome P450 family 27 subfamily A member 1): Cerebrotendinous xanthomatosis (ORPHA:909, frequent)

Further genes annotated to more specific terms (57):
- ABCC9 (ATP binding cassette subfamily C member 9)
- ABHD12 (abhydrolase domain containing 12, lysophospholipase)
- ACTA1 (actin alpha 1, skeletal muscle)
- ADAMTS15 (ADAM metallopeptidase with thrombospondin type 1 motif 15)
- ADAT3 (adenosine deaminase tRNA specific 3)
- ALS2 (alsin Rho guanine nucleotide exchange factor ALS2)
- BAG3 (BAG cochaperone 3)
- COL12A1 (collagen type XII alpha 1 chain)
- COL6A1 (collagen type VI alpha 1 chain)
- COL6A2 (collagen type VI alpha 2 chain)
- COL6A3 (collagen type VI alpha 3 chain)
- CRPPA (CDP-L-ribitol pyrophosphorylase A)
- DMD (dystrophin)
- DNM2 (dynamin 2)
- EMD (emerin)
- FHL1 (four and a half LIM domains 1)
- FKTN (fukutin)
- GJB1 (gap junction protein beta 1)
- GNS (glucosamine (N-acetyl)-6-sulfatase)
- HGD (homogentisate 1,2-dioxygenase)
- HINT1 (histidine triad nucleotide binding protein 1)
- HRAS (HRas proto-oncogene, GTPase)
- HSPB8 (heat shock protein family B (small) member 8)
- JAG2 (jagged canonical Notch ligand 2)
- KL (klotho)
- KRT1 (keratin 1)
- KY (kyphoscoliosis peptidase)
- LARGE1 (LARGE xylosyl- and glucuronyltransferase 1)
- LMX1B (LIM homeobox transcription factor 1 beta)
- MARS1 (methionyl-tRNA synthetase 1)
- MEGF10 (multiple EGF like domains 10)
- MT-TE (mitochondrially encoded tRNA glutamic acid)
- MTMR14 (myotubularin related protein 14)
- MYOT (myotilin)
- NGLY1 (N-glycanase 1)
- NSUN2 (NOP2/Sun RNA methyltransferase 2)
- OPA1 (OPA1 mitochondrial dynamin like GTPase)
- PLAAT3 (phospholipase A and acyltransferase 3)
- PLEC (plectin)
- POMT1 (protein O-mannosyltransferase 1)
- PTRH2 (peptidyl-tRNA hydrolase 2)
- PYROXD1 (pyridine nucleotide-disulphide oxidoreductase domain 1)
- SCN4A (sodium voltage-gated channel alpha subunit 4)
- SGCA (sarcoglycan alpha)
- SGCG (sarcoglycan gamma)
- SLC12A6 (solute carrier family 12 member 6)
- SLC25A4 (solute carrier family 25 member 4)
- SLC39A14 (solute carrier family 39 member 14)
- SPTAN1 (spectrin alpha, non-erythrocytic 1)
- SYNE1 (spectrin repeat containing nuclear envelope protein 1)
- SYNE2 (spectrin repeat containing nuclear envelope protein 2)
- TMEM43 (transmembrane protein 43)
- TNNT1 (troponin T1, slow skeletal type)
- TTN (titin)
- UFC1 (ubiquitin-fold modifier conjugating enzyme 1)
- WRN (WRN RecQ like helicase)
- ZC4H2 (zinc finger C4H2-type containing)
